PMC5601978 F4
Homo sapiens, Enrichr library PFOCR Pathways 2023

Study: PMC5601978
Set type: genes read from a pathway figure of a published paper
Resource: https://pfocr.wikipathways.org/

Genes (9):
- AGO1 (argonaute RISC component 1)
- ATP2A2 (ATPase sarcoplasmic/endoplasmic reticulum Ca2+ transporting 2)
- ATXN2 (ataxin 2)
- ELF3 (E74 like ETS transcription factor 3)
- INPP5A (inositol polyphosphate-5-phosphatase A)
- ITPR1 (inositol 1,4,5-trisphosphate receptor type 1)
- MTOR (mechanistic target of rapamycin kinase)
- RORA (RAR related orphan receptor A)
- RPS6 (ribosomal protein S6)
